Organism: Homo sapiens
Source: miEAA, miRPathDB GO Cellular component mature

microRNAs (3):
hsa-miR-324-3p, hsa-miR-615-3p, hsa-miR-92a-3p

microRNA set: mitochondrial nucleoid
